Kif16b
Mus musculus, miEAA, miRTarBase mature

microRNAs (3):
- mmu-miR-7b-5p
- mmu-miR-541-5p
- mmu-miR-340-5p
